Relations of Homo sapiens UQCC1 in curated interaction databases, through Pathway Commons

UQCC1 interacts with AARS2 (BioGRID) [PMID 34079125]; ACAD9 (BioGRID) [PMID 32877691]; ADAMTS7 (BioGRID) [PMID 33961781]; AP2S1 (BioGRID) [PMID 33961781]; ARF5 (BioGRID) [PMID 33961781]; ATF2 (BIND) [PMID 15546613]; ATN1 (IntAct) [PMID 32814053]; AUH (BioGRID) [PMID 32877691]; BRCA2 (BioGRID) [PMID 19578754]; C1QBP (BioGRID) [PMID 32877691]; C3AR1 (IntAct/BioGRID) [PMID 28514442]; CDH13 (IntAct/BioGRID) [PMID 28514442]; CDIPT (IntAct/BioGRID) [PMID 28514442]; CDR2 (IntAct/BioGRID) [PMID 27173435]; CERCAM (BioGRID) [PMID 33961781]; CFTR (IntAct) [PMID 36012204]; CHODL (BioGRID) [PMID 33961781]; CLMN (BioGRID) [PMID 33961781]; CLPP (IntAct/BioGRID) [PMID 28514442]; CLSTN3 (BioGRID) [PMID 33961781]; CMTM5 (BioGRID) [PMID 33961781]; COX20 (IntAct/BioGRID) [PMID 26186194, 28514442, 33961781]; COX8A (BioGRID) [PMID 34079125]; CREBBP (BIND) [PMID 15616580]; CRYAA (IntAct) [PMID 32814053].
UQCC1 interacts with CS (BioGRID) [PMID 32877691, 34079125]; CSNK1E (IntAct/BioGRID) [PMID 28514442, 33961781]; CXCR4 (BioGRID) [PMID 33961781]; E2F1 (BIND) [PMID 10766737, 11799067]; E2F2 (BIND) [PMID 10766737]; E2F3 (BIND) [PMID 10766737]; E2F4 (BIND) [PMID 10766737, 11799067, 15525513, 15782160]; ECHDC2 (BioGRID) [PMID 26186194]; EDEM2 (BioGRID) [PMID 33961781]; ELP3 (BIND) [PMID 15616580]; ERBB2 (BIND) [PMID 15380516]; FADS1 (IntAct/BioGRID) [PMID 28514442, 33961781]; FASTKD5 (BioGRID) [PMID 32877691]; FECH (IntAct/BioGRID) [PMID 28514442]; FGFR1OP2 (BioGRID) [PMID 33961781]; FGFR3 (BioGRID) [PMID 33961781]; FGFR4 (BioGRID) [PMID 33961781]; FUT11 (BioGRID) [PMID 33961781]; GATD3 (BioGRID) [PMID 32877691]; GRSF1 (BioGRID) [PMID 29395067]; H3-3A (BIND) [PMID 15616580]; H3-3B (BIND) [PMID 15616580]; HAPLN3 (BioGRID) [PMID 33961781]; HNF4A (BIND) [PMID 14988562]; HSPD1 (IntAct/BioGRID) [PMID 29568061].
UQCC1 interacts with HVCN1 (BioGRID) [PMID 33961781]; IFI35 (BIND) [PMID 15380516]; ITGA7 (BioGRID) [PMID 33961781]; JUN (BIND) [PMID 15546613]; JUNB (BioGRID) [PMID 33961781]; KLK6 (IntAct) [PMID 32814053]; LINGO2 (BioGRID) [PMID 33961781]; LPAR1 (BioGRID) [PMID 26186194]; LRIG2 (BioGRID) [PMID 33961781]; LRPPRC (BioGRID) [PMID 32877691]; LRRC46 (IntAct/BioGRID) [PMID 26186194, 28514442, 33961781]; LRRK2 (IntAct) [PMID 31046837]; MAN2B2 (BioGRID) [PMID 33961781]; MAPT (IntAct) [PMID 35063084]; METTL17 (BioGRID) [PMID 32877691]; MGRN1 (BioGRID) [PMID 33961781]; MIA3 (BioGRID) [PMID 33961781]; MILR1 (BioGRID) [PMID 33961781]; MRM1 (BioGRID) [PMID 26186194]; MRM2 (BioGRID) [PMID 33961781]; MRPL10 (IntAct/BioGRID) [PMID 28514442, 33961781]; MRPL11 (BioGRID) [PMID 32877691]; MRPL38 (BioGRID) [PMID 33961781]; MRPS18C (BioGRID) [PMID 33961781]; MRPS26 (BioGRID) [PMID 32877691].
UQCC1 interacts with MTERF3 (BioGRID) [PMID 32877691]; MTIF2 (BioGRID) [PMID 32877691]; MTRES1 (BioGRID) [PMID 32877691]; MTRF1L (BioGRID) [PMID 32877691]; NDUFA13 (IntAct/BioGRID) [PMID 28514442]; NDUFA4 (BioGRID) [PMID 27499296]; NGRN (BioGRID) [PMID 32877691]; NRBF2 (BioGRID) [PMID 33961781]; OTC (BioGRID) [PMID 32877691]; OXLD1 (IntAct/BioGRID) [PMID 26186194, 28514442, 33961781]; P3H1 (IntAct/BioGRID) [PMID 28514442, 33961781]; PBXIP1 (BioGRID) [PMID 33961781]; PDHA1 (BioGRID) [PMID 34079125]; PDK1 (IntAct/BioGRID) [PMID 29568061]; PLEKHA4 (BioGRID) [PMID 31091453]; PMPCA (BioGRID) [PMID 32877691]; PNPLA1 (BioGRID) [PMID 33961781]; POGLUT1 (BioGRID) [PMID 33961781]; POLR2A (BIND) [PMID 15899964]; POLR3K (BioGRID) [PMID 33961781]; RBL2 (BIND) [PMID 10766737, 15525513]; RNF31 (BioGRID) [PMID 33961781]; RNF4 (BioGRID) [PMID 29180619]; SBF1 (BioGRID) [PMID 27432908]; SEMA3B (BioGRID) [PMID 33961781].
UQCC1 interacts with SLAIN2 (BioGRID) [PMID 33961781]; SLC5A4 (BioGRID) [PMID 33961781]; SLX1A (IntAct/BioGRID) [PMID 28514442]; SLX1B (IntAct/BioGRID) [PMID 28514442]; SMARCA4 (BIND) [PMID 15616580]; SRSF2 (BioGRID) [PMID 33961781]; SUN2 (BioGRID) [PMID 33961781]; SYS1 (BioGRID) [PMID 33961781]; TAF1 (BIND) [PMID 15899964]; TBRG4 (BioGRID) [PMID 32877691]; THSD4 (BioGRID) [PMID 33961781]; TM2D2 (IntAct/BioGRID) [PMID 28514442, 33961781]; TMEM131 (BioGRID) [PMID 33961781]; TMEM9 (BioGRID) [PMID 33961781]; TRIM25 (BioGRID) [PMID 29117863]; TRIM67 (BioGRID) [PMID 36215168]; TRMT61B (IntAct/BioGRID) [PMID 29568061]; TRUB2 (BioGRID) [PMID 27499296, 32877691]; TSFM (BioGRID) [PMID 32877691]; TTC13 (BioGRID) [PMID 33961781]; TUFM (BioGRID) [PMID 32877691]; UNC45A (BioGRID) [PMID 33961781]; UQCC2 (IntAct/BioGRID) [PMID 24385928, 28514442, 33961781]; YARS2 (IntAct/BioGRID) [PMID 28514442]; ZRANB1 (BioGRID) [PMID 35944360].